# resistance to chemicals: increased (adipic acid)

Organism: Saccharomyces cerevisiae S288C
Source: Saccharomyces Genome Database phenotype annotations

Genes whose perturbation gives this phenotype (1):
- KGD1 (alpha-ketoglutarate dehydrogenase KGD1): null, classical genetics, increased growth in both liquid (140 mM) and solid (80 mM) YPD media containing adipic acid PMID:33889823

Parent terms: is a resistance to chemicals: increased
